Organism: Homo sapiens
Source: Probes & Drugs

Targets (4):
- DRD1 (dopamine receptor D1): biochemical pActivity 4.41
- DRD2 (dopamine receptor D2): cellular pActivity 5.48
- DRD3 (dopamine receptor D3): cellular pActivity 5.17
- DRD4 (dopamine receptor D4): cellular pActivity 6.89

Compound: PD179523
